Organism: Homo sapiens
Source: miEAA, GO Annotations indirect mature

microRNAs (453):
hsa-miR-6841-5p hsa-miR-301a-3p hsa-miR-891a-3p hsa-miR-3190-3p hsa-miR-223-3p hsa-miR-181d-5p hsa-miR-4270 hsa-miR-6858-3p hsa-miR-4284 hsa-miR-4255 hsa-miR-1912-3p hsa-miR-186-5p hsa-miR-4676-5p hsa-miR-4684-5p hsa-miR-4760-3p hsa-miR-5693 hsa-miR-6835-5p hsa-miR-4428 hsa-miR-297 hsa-miR-204-5p hsa-miR-200a-3p hsa-miR-8081 hsa-miR-93-5p hsa-miR-323a-3p hsa-miR-4662a-5p
hsa-miR-1285-3p hsa-miR-6865-3p hsa-miR-486-5p hsa-miR-106a-5p hsa-miR-4524b-5p hsa-miR-3190-5p hsa-miR-125a-5p hsa-miR-181a-5p hsa-miR-590-5p hsa-miR-580-5p hsa-miR-548f-5p hsa-miR-6739-5p hsa-miR-301b-3p hsa-miR-6891-5p hsa-miR-34a-5p hsa-miR-4789-5p hsa-miR-128-3p hsa-miR-149-5p hsa-miR-575 hsa-miR-4793-3p hsa-miR-6802-3p hsa-miR-505-3p hsa-miR-4786-5p hsa-miR-6818-5p hsa-miR-744-3p
hsa-miR-181b-5p hsa-miR-5698 hsa-miR-3658 hsa-miR-4486 hsa-miR-448 hsa-miR-22-5p hsa-miR-888-5p hsa-miR-1233-5p hsa-miR-374a-5p hsa-miR-5000-5p hsa-miR-4505 hsa-miR-4695-5p hsa-miR-424-5p hsa-miR-3652 hsa-miR-3194-5p hsa-miR-4295 hsa-miR-3120-3p hsa-miR-130b-5p hsa-miR-6812-5p hsa-miR-1305 hsa-miR-129-5p hsa-miR-4317 hsa-miR-192-5p hsa-miR-376a-3p hsa-miR-149-3p
hsa-miR-106b-5p hsa-miR-4745-5p hsa-miR-421 hsa-miR-205-3p hsa-miR-6795-5p hsa-miR-3923 hsa-miR-124-3p hsa-miR-126-3p hsa-miR-138-5p hsa-miR-329-3p hsa-miR-5580-3p hsa-miR-4492 hsa-miR-30a-3p hsa-miR-193b-3p hsa-miR-1227-3p hsa-miR-218-1-3p hsa-miR-4700-3p hsa-miR-331-3p hsa-miR-339-5p hsa-miR-4789-3p hsa-miR-4656 hsa-miR-7703 hsa-miR-3148 hsa-miR-19b-3p hsa-miR-103a-3p
hsa-miR-3919 hsa-miR-544a hsa-miR-324-3p hsa-miR-371a-5p hsa-miR-6829-5p hsa-miR-142-5p hsa-miR-6825-5p hsa-miR-4650-5p hsa-miR-4753-5p hsa-miR-483-3p hsa-miR-548s hsa-miR-6777-5p hsa-miR-6728-3p hsa-miR-4755-3p hsa-miR-555 hsa-miR-1249-5p hsa-miR-23b-5p hsa-miR-1182 hsa-miR-4664-5p hsa-miR-29b-1-5p hsa-miR-181c-5p hsa-miR-101-5p hsa-miR-646 hsa-miR-29b-3p hsa-miR-944
hsa-miR-3925-5p hsa-miR-5591-3p hsa-miR-18a-5p hsa-miR-5000-3p hsa-miR-4447 hsa-miR-6890-3p hsa-miR-574-3p hsa-miR-1324 hsa-miR-4282 hsa-miR-17-5p hsa-miR-766-3p hsa-miR-4450 hsa-miR-155-5p hsa-miR-26a-5p hsa-miR-612 hsa-miR-3620-3p hsa-miR-409-3p hsa-miR-144-3p hsa-miR-526b-3p hsa-miR-4498 hsa-miR-6785-5p hsa-miR-1343-3p hsa-miR-542-3p hsa-miR-504-3p hsa-miR-142-3p
hsa-miR-579-3p hsa-miR-6772-3p hsa-miR-455-5p hsa-miR-4793-5p hsa-miR-30a-5p hsa-miR-519c-3p hsa-miR-195-5p hsa-miR-299-3p hsa-miR-18a-3p hsa-miR-218-5p hsa-miR-1303 hsa-miR-302c-5p hsa-miR-194-5p hsa-miR-4696 hsa-miR-1180-3p hsa-miR-552-5p hsa-miR-27b-3p hsa-miR-4252 hsa-miR-664b-3p hsa-miR-15a-5p hsa-miR-633 hsa-miR-3678-3p hsa-miR-3613-3p hsa-miR-7109-5p hsa-let-7a-5p
hsa-miR-31-5p hsa-miR-1297 hsa-miR-5006-5p hsa-miR-4436b-5p hsa-miR-193a-5p hsa-miR-183-5p hsa-miR-27a-3p hsa-miR-4441 hsa-miR-577 hsa-miR-1250-3p hsa-miR-668-3p hsa-miR-25-3p hsa-miR-431-5p hsa-miR-6753-5p hsa-miR-6124 hsa-miR-5011-5p hsa-miR-3692-3p hsa-miR-574-5p hsa-miR-3153 hsa-miR-583 hsa-miR-4717-5p hsa-miR-221-3p hsa-miR-4495 hsa-miR-608 hsa-miR-24-3p
hsa-miR-6887-5p hsa-miR-132-3p hsa-miR-4290 hsa-miR-378a-3p hsa-miR-4472 hsa-miR-519a-3p hsa-miR-5001-5p hsa-miR-3972 hsa-miR-374b-5p hsa-miR-3666 hsa-miR-519d-3p hsa-miR-1278 hsa-miR-508-5p hsa-miR-92a-3p hsa-miR-1972 hsa-miR-6501-5p hsa-miR-369-3p hsa-miR-378g hsa-miR-20b-5p hsa-miR-663a hsa-miR-4307 hsa-miR-6819-5p hsa-miR-1245b-3p hsa-miR-6890-5p hsa-miR-6778-5p
hsa-miR-328-5p hsa-miR-4643 hsa-miR-20a-5p hsa-miR-30d-5p hsa-miR-31-3p hsa-miR-362-3p hsa-miR-1250-5p hsa-miR-6852-5p hsa-miR-6885-3p hsa-miR-4433b-3p hsa-miR-654-3p hsa-miR-10b-5p hsa-miR-3941 hsa-miR-3187-5p hsa-miR-146a-5p hsa-miR-224-5p hsa-miR-107 hsa-miR-483-5p hsa-miR-4733-3p hsa-miR-320a-3p hsa-miR-6857-5p hsa-miR-4796-5p hsa-miR-1323 hsa-miR-3663-3p hsa-miR-5702
hsa-miR-4328 hsa-miR-34c-5p hsa-miR-548g-5p hsa-miR-422a hsa-miR-486-3p hsa-miR-19a-3p hsa-miR-375-3p hsa-miR-562 hsa-miR-26b-5p hsa-miR-6860 hsa-miR-4465 hsa-miR-9-5p hsa-miR-6867-5p hsa-miR-505-5p hsa-miR-10a-5p hsa-miR-497-5p hsa-miR-3620-5p hsa-miR-3173-3p hsa-miR-140-5p hsa-miR-4741 hsa-miR-4651 hsa-miR-324-5p hsa-miR-487a-3p hsa-miR-193b-5p hsa-miR-4719
hsa-miR-4705 hsa-miR-4430 hsa-miR-374c-5p hsa-miR-664a-3p hsa-miR-429 hsa-miR-5692b hsa-miR-23a-3p hsa-miR-21-5p hsa-miR-200c-3p hsa-miR-141-5p hsa-miR-466 hsa-miR-588 hsa-miR-5007-5p hsa-miR-1178-5p hsa-miR-122b-5p hsa-miR-6797-5p hsa-miR-6833-5p hsa-miR-145-3p hsa-miR-454-3p hsa-miR-133a-3p hsa-miR-2054 hsa-miR-122-5p hsa-miR-33a-3p hsa-miR-197-3p hsa-miR-92b-3p
hsa-miR-1468-3p hsa-miR-7-5p hsa-miR-6509-3p hsa-miR-6737-5p hsa-miR-153-5p hsa-miR-4448 hsa-miR-6499-3p hsa-miR-30d-3p hsa-miR-548az-5p hsa-miR-708-5p hsa-miR-4657 hsa-miR-877-3p hsa-miR-675-5p hsa-miR-4314 hsa-miR-6715b-3p hsa-miR-296-3p hsa-miR-23b-3p hsa-miR-4671-5p hsa-miR-4268 hsa-miR-6500-3p hsa-miR-130b-3p hsa-miR-1296-5p hsa-miR-511-3p hsa-miR-370-5p hsa-miR-620
hsa-miR-22-3p hsa-miR-548x-5p hsa-miR-145-5p hsa-miR-1202 hsa-miR-491-5p hsa-miR-8485 hsa-miR-1587 hsa-miR-6883-5p hsa-miR-15b-5p hsa-miR-1-3p hsa-miR-29a-3p hsa-miR-4482-5p hsa-miR-6849-3p hsa-miR-4435 hsa-miR-1304-3p hsa-miR-5189-5p hsa-miR-552-3p hsa-miR-603 hsa-miR-6755-5p hsa-miR-4728-5p hsa-miR-198 hsa-miR-1238-5p hsa-miR-6838-5p hsa-miR-4773 hsa-miR-935
hsa-miR-4758-5p hsa-miR-519b-3p hsa-miR-1296-3p hsa-miR-6783-3p hsa-miR-410-3p hsa-miR-143-3p hsa-miR-655-3p hsa-miR-6885-5p hsa-miR-498-5p hsa-miR-96-5p hsa-miR-1270 hsa-miR-4491 hsa-miR-130a-3p hsa-miR-143-5p hsa-miR-6721-5p hsa-miR-335-5p hsa-miR-3187-3p hsa-miR-26a-1-3p hsa-miR-3529-3p hsa-let-7b-5p hsa-miR-451b hsa-miR-196a-5p hsa-miR-484 hsa-miR-93-3p hsa-miR-147a
hsa-miR-6794-3p hsa-miR-141-3p hsa-miR-548n hsa-miR-378a-5p hsa-miR-1277-5p hsa-miR-200c-5p hsa-miR-3922-5p hsa-miR-548c-3p hsa-miR-5010-3p hsa-miR-3135b hsa-miR-3178 hsa-miR-6856-3p hsa-miR-423-5p hsa-miR-7847-3p hsa-miR-500a-3p hsa-miR-6741-3p hsa-miR-16-5p hsa-miR-182-5p hsa-miR-548aw hsa-miR-5787 hsa-miR-199a-5p hsa-miR-302a-5p hsa-miR-1251-3p hsa-miR-564 hsa-miR-4772-3p
hsa-miR-7856-5p hsa-miR-4743-5p hsa-miR-203a-3p hsa-miR-4524a-5p hsa-miR-5692c hsa-miR-6742-3p hsa-miR-215-5p hsa-miR-4481 hsa-miR-548aj-5p hsa-miR-4683 hsa-miR-6512-3p hsa-miR-7113-5p hsa-miR-223-5p hsa-miR-3924 hsa-miR-4423-5p hsa-miR-615-3p hsa-miR-744-5p hsa-miR-3130-5p hsa-miR-222-3p hsa-miR-205-5p hsa-miR-5696 hsa-miR-924 hsa-miR-762 hsa-miR-1260b hsa-miR-6754-5p
hsa-miR-30c-5p hsa-miR-342-5p hsa-miR-503-5p hsa-miR-595 hsa-miR-200b-3p hsa-miR-9-3p hsa-miR-567 hsa-miR-5093 hsa-miR-939-3p hsa-miR-190a-3p hsa-miR-6832-5p hsa-miR-2467-3p hsa-miR-6747-5p hsa-miR-4675 hsa-miR-548t-5p hsa-miR-6501-3p hsa-miR-185-5p hsa-miR-211-5p hsa-miR-5683 hsa-miR-30e-3p hsa-miR-6720-5p hsa-miR-1295b-5p hsa-miR-6733-5p hsa-miR-5584-5p hsa-miR-150-5p
hsa-miR-4436a hsa-miR-6499-5p hsa-miR-1307-3p

microRNA set: positive regulation of protein import into nucleus (GO:0042307)
